Organism: Homo sapiens
Source: ChIP-Atlas target genes
Method: ChIP-seq peaks within 1 kb of the transcription start site, averaged over public experiments; at most 1,000 genes are listed

Genes ranked by mean peak score (1000):
PPA2, SARNP, ORMDL2, MTRNR2L8, MTRNR2L2, SPATC1L, PLIN3, RGPD2, RGPD1, CHCHD6, ADD1, DOLPP1, PPIL4, KLF6, CCDC66, AGPAT5, TOP2A, SLC35E2A, TRMT44, ACOX3, SNRPF, NFYC, TRIAP1, PSMD1, TMEM160,
MPND, SLC35E1, GTF2IRD2B, DDA1, HAGH, FAHD1, CBLB, SLC35E2B, GTF2A1, HNRNPUL1, KAT7, TBL3, PHF7, GPAM, BAP1, H1-3, ABCA7, SRP9, STAT1, SHF, RBM42, CABIN1, OSCP1, PROSER3, HSPB6,
DYNLL1, EIF4A3, SKA2, PRR11, CCDC88A, RERE, LRRC59, PGP, NLK, ZNF721, PIGG, NRF1, SP2, HOOK1, MRPL55, DNM2, ARRDC4, HOMEZ, CWC25, WTAP, STIP1, SOD2, SNX32, MYLIP, MRPL44,
TPP2, CAT, FBH1, ANKRD16, UBE2D3, NCDN, KIAA0319L, RCE1, AP2A1, UBE2J2, WDR74, UBE2B, CDKL3, FAAP24, CEP89, DUS2, DDX28, MTRNR2L10, HEBP1, NEK10, KDM4B, IARS1, YJU2B, EIF3G, NUF2,
SCAF8, FAM204A, CCDC77, TRMT61B, CALM1, ATXN2L, TENT5C, TMEM183A, GTF2IRD2, FOXJ3, ZNF77, HYCC1, ATF7IP, FDPS, TTBK2, KPNB1, HNRNPL, MPV17L2, CMTR1, KDM5A, PRPF40A, ARL6IP6, RANBP6, SPAG7, RBM18,
PINX1, MRRF, HSP90B1, ARL8B, ZNF785, CCNL2, CNOT6, MTRNR2L9, JRK, SLC25A3, MRPS31, YPEL1, FER, FBXO5, SF3A3, CHD8, MAP4, FOXK2, SAR1B, SSNA1, EHBP1, CCDC102A, ANAPC2, ZFAND2A, MAT2A,
CHAC1, AGFG2, ZNF436, RFWD3, RPS14, GOLGB1, SPRYD3, PHPT1, NLRX1, ATF3, SH2B1, OXNAD1, DPH3, RAB3A, RAB11B, ARAF, ACAT2, GTPBP6, USPL1, P4HB, HMGB1, RPS27, ERCC2, AP3M2, TEDC1,
RANBP2, IFT27, UBAP1, SIRT1, POLR2J3, ZSWIM1, GGCT, ATP6V1B2, VAMP2, SNAP29, PIP4K2B, PI4KA, TMEM217, TBC1D22B, MRPL21, IGHMBP2, CCDC57, RAD54L, CFAP43, TCERG1, SEC13, NDUFB3, HYCC2, BUB1, RPL6,
PTPN11, PRMT5, CIC, PPP5D1P, CALM3, MOB3A, IZUMO4, HNRNPAB, OSBP, MRPS2, PIERCE1, VPS13D, RNF166, CTU2, COG2, TYK2, GRPEL1, ZNF526, VCPKMT, DEDD2, SPOP, PPIP5K1, ZNF8, MARCHF7, ASPM,
KMT2D, CTPS1, SARAF, KIF1B, TRIP4, SHC1, NBN, KMT5C, INTS12, GSTCD, CKS1B, RRM2, CALM2, UQCRC1, PRPF18, POLR2C, GLRX5, ZBTB9, SRI, GOT1, EIF1, C1D, SERF2, WDR45, LYPLAL1,
KNL1, EHD1, NSRP1, CYLD, SLX1B, SLX1A, RAB40C, FAR1, BOLA2B, BOLA2, ARHGEF1, ZCWPW2, AZI2, MTMR4, LMTK2, TSLIG3C, RRM1, H2AZ1, ZNF555, MRM3, GLOD4, FCHSD2, VPS36, MRPL4, EIF3J,
KIF14, ZNF107, NME1-NME2, NME1, LRRC37A3, ID2, HSP90AB1, MRPS24, GOSR1, TAF15, PPP2R5A, MORF4L1, ERCC6L2, BOLA2-SMG1P6, ZNF775, PABPN1, SRSF7, KDM1A, ZNG1B, RAB11A, IDI1, FAM53C, DPP9, CDC25C, NOTCH2NLB,
SELENOH, MED9, HTR5A, DICER1, ZSCAN25, TDRKH, PPP4R3A, MTRNR2L6, MORN4, FAM185A, DCAF8, AK2, ADNP, HNRNPA1, CBX5, BCL2L1, ACAP2, ZBTB3, ZBTB18, RPA2, PNN, NOTCH2NLA, MAGOHB, ULK4, R3HCC1,
EPRS1, DDX19B, AARS1, PRDM7, PPP2R1A, CFAP251, TRDMT1, NUCB2, NDUFA10, KAT6A, GGA1, FANCD2, ZNF473, VRK3, RFX1, CCDC86, COMMD1, CCT4, TBPL1, RNH1, ATP5F1B, TEPSIN, NDUFAF8, NABP1, LRRC57,
HAUS2, ZSWIM4, MMADHC, SRSF2, SLC26A2, SH3GL1, RMND5B, MFSD11, TOM1, PHAX, PANK2, MTR, HEXIM1, TMEM45A, TMEM38A, SMIM7, SPHK2, RPL18, ZHX1-C8orf76, ZHX1, TXNL1, PEF1, KHSRP, LSM5, COX19,
ZSWIM6, NOTCH2NLC, NDE1, MEF2A, TRAF2, POMZP3, OGFRL1, NFAT5, BMAL1, TMEM114, RWDD1, KCTD9, GPR108, EFCAB12, CDCA2, PEX10, COQ8A, TCF19, PLA2G15, MRPL1, CCHCR1, ANKRD12, ZDHHC3, PRKACA, EXOSC7,
ZSCAN9, TAF7, PHF21A, PTEN, KLLN, SMARCAL1, RPUSD3, COPS7B, ADPRS, ZNF207, TRAF6, RAG1, PAFAH2, G3BP1, EIF5, CNOT3, BSG, SRSF5, NFX1, RECQL, MKLN1, GOLT1B, GLUL, ARID4A, SLC25A42,
MTOR, MITD1, FUS, ROGDI, RASSF7, LMNTD2, FXR2, DHX40, CTCF, ZNG1F, ZNG1E, ZNG1C, RRP1, PIGC, SEC14L1, LINC02210-CRHR1, GABPB1, ZNF248, LEMD2, FBXO22, B2M, ZMPSTE24, XKR9, VPS37A, LACTB2,
EFCAB6, CNOT7, VAPB, SPTLC2, RSBN1L, MRPS17, TPBGL, STAG1, RPS3A, LANCL2, MATCAP1, VPS4A, IQCH, GTF3C3, EIF4G2, ANP32E, AAGAB, TAPT1, PSMD4, KDM4A, EFCAB14, TOMM6, SLC35F5, SMPD4, MZT2B,
DBR1, TRIM68, TIMM22, SNRNP25, POLR3K, KIFC1, GCLM, C1orf198, YIF1A, TSFM, TICRR, STAU2, SF3A1, PFDN5, OARD1, NFYA, LIN54, DPP8, DNMT1, CCDC157, RABGGTA, PRPF8, MTIF2, AP2B1, UMPS,
UGP2, SNX13, NSMCE1, FNIP1, TACO1, PDIA6, PDCL, MTRR, LAMP1, IDH3B, GTF2H3, FASTKD3, EIF2B1, AFF1, UBE2E3, TRIM52, NOCT, ZFP91, RAD23B, PTPRA, PLPBP, PKD2L2, HDGFL2, MRPL39, PRADC1,
POMK, NMNAT1, LZIC, CCT7, ZNF687, ZFYVE21, XRCC3, RBM17, POLR3B, ZNF891, ZNF10, SLTM, RPS6KB2, HSPA5, FMN1, CFAP54, ARID2, ACTB, UBR5, PTAR1, MAPK9, LRRC47, DERL3, RNF6, ESCO1,
CAAP1, GFM1, TOB1, TFPT, RTTN, PRPF31, PPME1, GNB2, DCXR, C2CD3, ZZZ3, RAB40B, NR1H3, NDUFB1, NCOA5, KLHL25, GATAD2A, CPSF2, ACP2, PPWD1, MTHFD2, DAPK3, CENPK, ANP32A, AASDH,
WDR45B, UQCC5, HEXD, EEF1A1, XTBD1, SLC39A9, MORC2, KLHL18, KIF9, H4C12, ERH, DIAPH3, C8orf33, NET1, GNE, ZSCAN30, WDR43, TRPC4AP, OGA, NDUFB7, CREBRF, ATP6V0C, UNG, RMI1, HNRNPK,
C1orf174, ZFAND3, RPS7, PRDM10, MZT2A, KANSL1, ILF2, FHIP2A, FEM1B, DIAPH1, BRPF3, ZNF138, SSU72, PNPT1, GOT2, ELOC, BRAF, UBB, PRRC2B, PIGO, PHIP, LMAN2, HSPE1-MOB4, HSPE1, HSPD1,
HMGCS1, CANX, AKIRIN1, YTHDC2, SIGMAR1, NDC80, MSMO1, METTL4, LRRC37B, TXNIP, TMEM101, THAP9, SEC31A, MAP3K3, AKR1E2, ZNF212, THG1L, PMPCB, OS9, NLE1, SRSF3, GOLPH3L, CLPB, SAMD4B, PPP6R3,
NFE2L2, LLGL1, LBH, KMT2E, DCAF10, CNOT1, C2orf42, ABCB8, MLEC, CSTPP1, ATAD2B, TSEN54, TNS3, ENPP4, CLYBL, CLIC5, CASKIN2, ZNF639, ZMYM2, TMEM260, PI4K2A, FANCI, TOB2, NCBP3, MAGOH,
FAU, CTNNB1, CSPP1, CKS2, VAMP3, TTLL5, TOM1L2, IRS2, FAM156B, FAM156A, ERI1, ERG28, DRC3, ZNF148, PARL, DNAJB12, DHCR7, B4GAT1, WDR36, TULP3, TSPAN31, SRPRA, PPP2R5E, PDCD6IP, NF2,
GABPB2, DNAJC11, YJU2, TMEM42, PDXDC1, MYO9B, MLLT1, HSP90AA1, HINT2, HAUS8, ZNF398, UBN1, PPP2R3B, NPC2, ISCA2, IRF9, GLYR1, DUSP1, ZNF691, ZNF430, WASF2, TMEM161A, SLC11A2, PTPDC1, PBK,
CXCL2, CENPF, ZBTB20, TJAP1, PABPC1, MEGF9, HRAS, H3C15, H3C14, H2AC19, H2AC18, CSTF1, CRELD1, AURKA, PTPN7, PARP10, MON1B, KCNAB2, H2AC11, GGNBP2, FOXN2, DYNC1LI2, CCDC146, TRAK2, STRADB,
PRR3, KRABD2, GNL1, DNAJC25-GNG10, DNAJC25, CRKL, AMZ2, SYF2, RPL36, SNRPC, PXMP4, PSMF1, HBP1, FANCF, BTG1, ATP5MC2, TECPR1, ORMDL3, ALKBH7, RPLP1, RHOT2, PCMT1, MPRIP, KIFBP, H1-4,
STK17A, RAD54B, NR3C1, NDUFS3, KBTBD4, CTDP1, CENPE, AKAP8, IFT70A, TBC1D32, SUMO2, SPSB3, RTEL1, RNF13, REEP6, R3HDM2, PCSK4, KIF15, KIAA1143, IBA57, HSPA8, DHDDS, CAMTA1, ARL6IP1, ZCWPW1,
UNK, TRIP12, TDG, SLC25A51, NUP214, MEPCE, MCCC2, HIF1A, FBXO36, FASN, ANKHD1-EIF4EBP3, ANKHD1, STN1, SLC38A2, PRDX1, NDUFAF3, KCTD7, H2AZ2, ERBIN, DALRD3, TFRC, TCAF2, RMDN3, H3-3B, TMBIM4,
PSTK, NFYB, MED21, MARCHF2, GMCL1, DNAJA1, UQCC4, APTX, AGPS, TNRC6B, RLN2, RBM15B, MTFR2, FYN, DTD1, CCNL1, ATMIN, ANKRD46, UVRAG, RPL28, RNF26, RINT1, MIA2, JPT1, HSCB,
ESCO2, METTL13, CHMP3, CHEK2, ARHGAP21, ZKSCAN2, VAMP7, NOTCH2, IVD, EIF3F, CHAF1A, SUN2, SETD5, RPS6KA5, PIN1, FBXO31, DGLUCY, ZWILCH, SFXN5, RPL4, PPP4R2, MIB2, MAP1LC3B, FOXJ1, ETV5,
CD164, C9orf40, ASB6, ZNF582, ZDHHC5, TMEM256, LARS2, HECTD1, DNAJC27, DNAJA3, UBE2E1, TFCP2, RSPRY1, PSME3IP1, MRPL28, HACL1, H4C8, ELAVL1, CCNC, BTD, TTLL11, RHBDD3, MAPK14, KIF18B, EWSR1,
EGLN1, CLTC, SACM1L, PDIA4, PDE12, LMBRD1, ISOC2, DDIT4, TBCB, SYVN1, POLR2I, POGZ, NDUFS7, ACTL6A, ZNF768, ZNF26, RAB30, PSMB2, MTF2, GDPD1, FYCO1, ELF2, ZFYVE9, TRIM13, TRA2B,
STK32C, RPUSD2, RECQL4, PSMC4, NFKBIA, MZT1, MBNL1, MANBAL, LRRC27, LRRC14, BZW2, BORA, ANKMY2, ADGRE2, THOC1, RPL3, PDS5A, NPM1, KLC2, GLG1, CEP131, ATF7-NPFF, ATF7, ARL1, YWHAQ,
YPEL2, WBP1, SF3A2, RPS26, RPL22L1, PTP4A1, PLEKHJ1, NDUFV3, MTBP, MRPL13, MINPP1, FAM133B, CNEP1R1, CA2, ACYP1, ZSWIM3, TSPYL2, SERTAD3, PNP, MTRFR, ACOT8, SPC25, POLD4, MTRES1, L3MBTL2,
KCTD18, ITGB3BP, EFCAB7, DHX8, SAAL1, PCLAF, OMA1, DGKZ, DAB1, WDR4, TMEM237, STIL, MRPS5, MOCS3, DPM1, CERS6, ARHGAP19, YTHDF1, TATDN3, SVIP, RSPH1, RRP8, PFDN4, NSL1, MAP3K20

Factor: BPTF (bromodomain PHD finger transcription factor)
